microRNA set: NONHSAG034913
Species: Homo sapiens
Database: miEAA, NPInter mature

microRNAs (11):
- hsa-miR-130a-3p
- hsa-miR-130b-3p
- hsa-miR-140-3p
- hsa-miR-19b-1-5p
- hsa-miR-216a-3p
- hsa-miR-301a-3p
- hsa-miR-301b-3p
- hsa-miR-3666
- hsa-miR-4295
- hsa-miR-431-5p
- hsa-miR-454-3p
